Organism: Homo sapiens
Source: Alliance of Genome Resources disease annotations
Further genes annotated only to more specific terms: 439
Evidence codes: IEA electronic annotation; IEP expression pattern

Associated genes (25):
- CCNA1 (cyclin A1): implicated via orthology, IEA based on CycA (Dme)
- SNRPB (small nuclear ribonucleoprotein polypeptides B and B1): implicated via orthology, IEA based on SmB (Dme)
- RBL1 (RB transcriptional corepressor like 1): implicated via orthology, IEA based on Rbf (Dme)
- REEP1 (receptor accessory protein 1): implicated via orthology, IEA based on ReepA (Dme)
- TRAK2 (trafficking kinesin protein 2): implicated via orthology, IEA based on milt (Dme)
- CCNA2 (cyclin A2): implicated via orthology, IEA based on CycA (Dme)
- CDK1 (cyclin dependent kinase 1): implicated via orthology, IEA based on Cdk1 (Dme)
- CD2AP (CD2 associated protein): implicated via orthology, IEA based on cindr (Dme)
- MAPT (microtubule associated protein tau): implicated via orthology, IEA based on Mapt (Rno), tau (Dme) | marker, IEP PMID:22874558
- TRAK1 (trafficking kinesin protein 1): implicated via orthology, IEA based on milt (Dme)
- CDKN1B (cyclin dependent kinase inhibitor 1B): implicated via orthology, IEA based on dap (Dme)
- MACF1 (microtubule actin crosslinking factor 1): implicated via orthology, IEA based on shot (Dme)
- REEP3 (receptor accessory protein 3): implicated via orthology, IEA based on ReepA (Dme)
- EVL (Enah/Vasp-like): implicated via orthology, IEA based on unc-34 (Cel)
- RBL2 (RB transcriptional corepressor like 2): implicated via orthology, IEA based on Rbf (Dme)
- SNRPN (small nuclear ribonucleoprotein polypeptide N): implicated via orthology, IEA based on SmB (Dme)
- REEP2 (receptor accessory protein 2): implicated via orthology, IEA based on ReepA (Dme)
- MAP4 (microtubule associated protein 4): implicated via orthology, IEA based on ptl-1 (Cel)
- SH3KBP1 (SH3 domain containing kinase binding protein 1): implicated via orthology, IEA based on cindr (Dme)
- REEP4 (receptor accessory protein 4): implicated via orthology, IEA based on ReepA (Dme)
- ENAH (ENAH actin regulator): implicated via orthology, IEA based on unc-34 (Cel)
- VASP (vasodilator stimulated phosphoprotein): implicated via orthology, IEA based on unc-34 (Cel)
- HAP1 (huntingtin associated protein 1): implicated via orthology, IEA based on milt (Dme)
- SNURF (SNRPN upstream open reading frame): implicated via orthology, IEA based on SmB (Dme)
- DST (dystonin): implicated via orthology, IEA based on shot (Dme)

Disease: tauopathy
A neurodegenerative disease that has material basis in the pathological aggregation of tau protein in so-called neurofibrillary tangles (NFT) in the human brain.
Identifier: DOID:680
Synonyms: tauopathies
Parent terms: is a neurodegenerative disease
Child terms with annotated genes: Alzheimer's disease (437); progressive supranuclear palsy (6)
